# aspartate carbamoyltransferase activity

Organism: Saccharomyces cerevisiae S288C
Source: Gene Ontology annotations
Aspect: molecular function
Evidence codes: EXP inferred from experiment; IBA biological aspect of ancestor; IDA direct assay; IEA electronic annotation; IMP mutant phenotype; RCA reviewed computational analysis

Catalysis of the reaction: L-aspartate + carbamoyl phosphate = N-carbamoyl-L-aspartate + H+ + phosphate.

Genes annotated directly (1):
- URA2 (bifunctional carbamoylphosphate synthetase/aspartate transcarbamylase): enables, IDA PMID:10446140; IMP PMID:4550660; EXP PMID:4575349; EXP PMID:5552824; 7 more

Identifier: GO:0004070
Parent terms: is a carboxyl- or carbamoyltransferase activity
